PVR
Homo sapiens, miEAA, miRTarBase mature

microRNAs (59):
- hsa-let-7b-5p
- hsa-miR-106a-5p
- hsa-miR-106b-5p
- hsa-miR-1193
- hsa-miR-1270
- hsa-miR-129-5p
- hsa-miR-1304-3p
- hsa-miR-139-3p
- hsa-miR-142-5p
- hsa-miR-16-5p
- hsa-miR-17-5p
- hsa-miR-20a-5p
- hsa-miR-20b-5p
- hsa-miR-3160-3p
- hsa-miR-3171
- hsa-miR-339-5p
- hsa-miR-346
- hsa-miR-3609
- hsa-miR-3691-5p
- hsa-miR-376b-5p
- hsa-miR-376c-5p
- hsa-miR-3911
- hsa-miR-4272
- hsa-miR-432-3p
- hsa-miR-4421
- hsa-miR-4524a-3p
- hsa-miR-4531
- hsa-miR-4639-3p
- hsa-miR-4710
- hsa-miR-4725-5p
- hsa-miR-4727-5p
- hsa-miR-4752
- hsa-miR-4769-3p
- hsa-miR-4796-3p
- hsa-miR-4797-5p
- hsa-miR-5007-5p
- hsa-miR-513c-5p
- hsa-miR-514b-5p
- hsa-miR-5189-3p
- hsa-miR-519a-3p
- hsa-miR-519b-3p
- hsa-miR-519c-3p
- hsa-miR-519d-3p
- hsa-miR-526b-3p
- hsa-miR-548ah-5p
- hsa-miR-558
- hsa-miR-5590-3p
- hsa-miR-5692a
- hsa-miR-5699-3p
- hsa-miR-615-3p
- hsa-miR-620
- hsa-miR-6794-3p
- hsa-miR-6817-5p
- hsa-miR-7-1-3p
- hsa-miR-7-2-3p
- hsa-miR-7850-5p
- hsa-miR-7855-5p
- hsa-miR-8056
- hsa-miR-93-5p
